Peripheral tractional retinal detachment
Homo sapiens, Human Phenotype Ontology gene annotations

Tractional retinal detachment at the periphery of the retina.

Identifier: HP:0007643
Synonyms: Peripheral traction retinal detachment; Tractional retinal detachment at the periphery of the retina
Parent terms: is a Tractional retinal detachment

Genes with this phenotype in their diseases (1):
- VCAN (versican): Wagner disease (OMIM:143200)
